Disease: Peters plus syndrome
Species: Homo sapiens
Database: Orphanet rare diseases and associated genes
Description: Peters plus syndrome is an autosomal recessively inherited syndromic developmental defect of the eye characterized by a variable phenotype including Peters anomaly and other anterior chamber eye anomalies, short limbs, limb abnormalities (i.e. rhizomelia and brachydactyly), characteristic facial features (upper lip with cupid bow, short palpebral fissures), cleft lip/palate, and mild to severe developmental delay/intellectual disability. Other associated abnormalities reported in some patients include congenital heart defects (i.e. hypoplastic left heart, absence of right pulmonary vein, bicuspid pulmonary valve), genitourinary anomalies (hydronephrosis, renal hypoplasia, renal and ureteral duplication, multicystic dysplastic kidneys, glomerulocystic kidneys) and congenital hypothyroidism.
Identifier: ORPHA:709
Parent terms: is a Congenital disorder of glycosylation with cardiac malformation as a major feature; is a Anterior segment developmental anomaly with extraocular manifestations; is a Multiple congenital anomalies/dysmorphic syndrome-intellectual disability; is a Disorder of fucoglycosan synthesis; is a Congenital disorder of glycosylation with neurological involvement; is a Genetic multiple congenital anomalies/dysmorphic syndrome-intellectual disability; is a Metabolic disease with cataract; is a Rare disease with glaucoma as a major feature

Associated genes (1):
- B3GLCT (beta 3-glucosyltransferase): disease-causing germline mutation(s), PMID:20301637
